GO term: negative regulation of hepatocyte apoptotic process
Species: Sus scrofa
Database: Gene Ontology annotations
Description: Any process that stops, prevents or reduces the frequency, rate or extent of hepatocyte apoptotic process.
Identifier: GO:1903944
Synonyms: down regulation of hepatocyte apoptotic process; down-regulation of hepatocyte apoptotic process; downregulation of hepatocyte apoptotic process
Parent terms: is a regulation of hepatocyte apoptotic process; is a negative regulation of epithelial cell apoptotic process
Regulates: negatively regulates hepatocyte apoptotic process
Aspect: biological process
Evidence codes: IEA electronic annotation; ISS sequence or structural similarity

Genes annotated directly (3):
- KRT8 (keratin 8): involved in, IEA
- PRKAA1 (protein kinase AMP-activated catalytic subunit alpha 1): involved in, IEA; ISS
- PRKAA2 (protein kinase AMP-activated catalytic subunit alpha 2): involved in, IEA
